Gene list: cerebellar cortex development (GO:0021695)
Species: Danio rerio
Database: FishEnrichr library GO Biological Process GeneRIF
Set type: genes linked to the term through PubMed papers that mention both

Genes (12):
ntf3, ndel1a, 192346, prkci, ntrk1, ntrk3a, ntrk2b, ndel1b, casp8, col4a5, col4a6, ca8
